Autosomal Recessive Woolly Hair
Rattus norvegicus, Rat Genome Database disease ontology annotations

Identifier: DOID:9001083
Parent terms: is a autosomal recessive disease; is a familial woolly hair syndrome
Child terms with annotated genes: autosomal recessive woolly hair 3 (1)
Evidence codes: ISO sequence orthology

Genes annotated directly (1):
- Krt25 (keratin 25): ISO from CTD; ISO from ClinVar PMID:26160856
